response to amino acid starvation (GO:1990928)
Homo sapiens, miEAA, GO Annotations indirect mature

microRNAs (185):
hsa-miR-183-5p, hsa-miR-3678-3p, hsa-miR-17-5p, hsa-miR-548e-3p, hsa-miR-6721-5p, hsa-miR-4661-5p, hsa-miR-6873-3p, hsa-miR-4652-5p, hsa-miR-4795-5p, hsa-miR-30c-5p, hsa-miR-4680-3p, hsa-miR-6895-3p, hsa-miR-196a-3p, hsa-miR-7110-3p, hsa-miR-7152-5p, hsa-miR-548ah-5p, hsa-miR-6830-3p, hsa-miR-3652, hsa-let-7b-5p, hsa-miR-374a-5p, hsa-miR-7844-5p, hsa-miR-573, hsa-miR-26b-5p, hsa-miR-5187-3p, hsa-miR-3924,
hsa-miR-190a-3p, hsa-miR-92a-3p, hsa-miR-24-3p, hsa-miR-4495, hsa-miR-4722-5p, hsa-miR-6817-3p, hsa-miR-1914-3p, hsa-miR-6810-5p, hsa-miR-1343-5p, hsa-miR-3187-5p, hsa-miR-5590-3p, hsa-miR-6877-3p, hsa-miR-6789-5p, hsa-miR-6811-3p, hsa-miR-4430, hsa-miR-570-5p, hsa-miR-6823-5p, hsa-miR-6753-5p, hsa-miR-548ag, hsa-miR-6834-5p, hsa-miR-759, hsa-miR-484, hsa-miR-874-5p, hsa-miR-4505, hsa-miR-6766-5p,
hsa-miR-1343-3p, hsa-miR-6499-3p, hsa-miR-3184-5p, hsa-miR-5194, hsa-miR-3616-5p, hsa-miR-6072, hsa-miR-642a-5p, hsa-miR-129-1-3p, hsa-miR-6740-3p, hsa-miR-2467-3p, hsa-miR-744-5p, hsa-miR-4284, hsa-miR-423-5p, hsa-miR-135b-5p, hsa-miR-188-3p, hsa-miR-24-2-5p, hsa-miR-6860, hsa-miR-4786-5p, hsa-miR-4427, hsa-miR-8074, hsa-let-7f-5p, hsa-miR-340-5p, hsa-miR-4763-3p, hsa-miR-3191-3p, hsa-miR-6794-5p,
hsa-miR-1285-3p, hsa-miR-877-3p, hsa-miR-5011-5p, hsa-miR-6514-3p, hsa-miR-548c-3p, hsa-miR-6870-5p, hsa-miR-8062, hsa-miR-24-1-5p, hsa-miR-608, hsa-miR-30a-5p, hsa-miR-92b-5p, hsa-miR-6891-3p, hsa-miR-6782-5p, hsa-miR-5589-5p, hsa-miR-6819-3p, hsa-miR-548e-5p, hsa-miR-6738-5p, hsa-miR-128-3p, hsa-miR-548ar-3p, hsa-miR-4278, hsa-miR-4446-3p, hsa-miR-6756-5p, hsa-miR-30d-5p, hsa-miR-4651, hsa-miR-4699-5p,
hsa-miR-26a-5p, hsa-miR-4716-3p, hsa-miR-135a-5p, hsa-miR-5189-5p, hsa-miR-4723-5p, hsa-miR-7976, hsa-miR-939-3p, hsa-miR-6776-5p, hsa-miR-296-3p, hsa-miR-7112-5p, hsa-miR-6824-5p, hsa-miR-8060, hsa-miR-124-3p, hsa-miR-6836-5p, hsa-miR-6783-3p, hsa-miR-606, hsa-miR-5586-3p, hsa-miR-210-5p, hsa-miR-6829-5p, hsa-miR-488-5p, hsa-miR-4446-5p, hsa-miR-6849-3p, hsa-miR-4762-3p, hsa-miR-6779-3p, hsa-miR-612,
hsa-miR-30b-5p, hsa-miR-30e-5p, hsa-miR-410-3p, hsa-miR-6081, hsa-miR-4687-5p, hsa-miR-655-5p, hsa-miR-3074-5p, hsa-miR-520g-3p, hsa-miR-7111-5p, hsa-let-7a-5p, hsa-miR-5787, hsa-miR-548ba, hsa-miR-129-2-3p, hsa-miR-3609, hsa-miR-6741-5p, hsa-miR-5047, hsa-miR-615-3p, hsa-miR-34a-5p, hsa-miR-4318, hsa-miR-1226-5p, hsa-miR-3611, hsa-miR-3065-5p, hsa-miR-5693, hsa-miR-6734-5p, hsa-miR-1207-5p,
hsa-miR-7156-3p, hsa-miR-16-5p, hsa-miR-5582-3p, hsa-miR-92a-2-5p, hsa-miR-6165, hsa-miR-491-5p, hsa-miR-4490, hsa-miR-889-5p, hsa-miR-143-5p, hsa-miR-769-5p, hsa-miR-6132, hsa-miR-520h, hsa-miR-661, hsa-miR-3163, hsa-miR-5698, hsa-miR-140-5p, hsa-miR-939-5p, hsa-miR-142-5p, hsa-miR-3124-3p, hsa-miR-877-5p, hsa-miR-493-3p, hsa-miR-3144-5p, hsa-miR-3158-5p, hsa-miR-548az-3p, hsa-miR-548f-3p,
hsa-miR-548ai, hsa-miR-656-3p, hsa-miR-548a-3p, hsa-miR-6847-3p, hsa-miR-214-5p, hsa-miR-4765, hsa-miR-6842-3p, hsa-miR-503-5p, hsa-miR-1301-3p, hsa-miR-1277-5p
